Organism: Escherichia coli K-12
Source: Gene Ontology annotations
Aspect: molecular function
Evidence codes: IBA biological aspect of ancestor; IDA direct assay; IEA electronic annotation

Genes annotated directly (1):
- folK: enables, IDA PMID:1325970; IDA PMID:1657875; IEA; IBA

GO term: 2-amino-4-hydroxy-6-hydroxymethyldihydropteridine diphosphokinase activity
Catalysis of the reaction: 2-amino-4-hydroxy-6-hydroxymethyl-7,8-dihydropteridine + ATP = (2-amino-4-hydroxy-7,8-dihydropteridin-6-yl)methyl diphosphate + AMP + 2 H+.
Identifier: GO:0003848
Synonyms: 2-amino-4-hydroxy-6-hydroxymethyldihydropteridine pyrophosphokinase activity
Parent terms: is a diphosphotransferase activity
